Set: THEMIS+ SLN+ Layer 6 Glutamatergic Neuron CL0000679
Species: Homo sapiens
Database: Enrichr library Azimuth Cell Types 2021
Set type: marker genes of a cell type
Resource: https://azimuth.hubmapconsortium.org/

Genes (10):
- ARHGEF28 (Rho guanine nucleotide exchange factor 28)
- C8orf34 (chromosome 8 open reading frame 34)
- FRMD6 (FERM domain containing 6)
- GBE1 (1,4-alpha-glucan branching enzyme 1)
- GRIA4 (glutamate ionotropic receptor AMPA type subunit 4)
- LINC01378 (long independently transcribed non-coding RNA 1378)
- PDE7B (phosphodiesterase 7B)
- PYDC2-AS1 (PYDC2 antisense RNA 1)
- SLN (sarcolipin)
- THEMIS (thymocyte selection associated)
